Transcription factor: Dp (DP transcription factor)
Species: Drosophila melanogaster
Database: TFLink, small- and large-scale evidence

Targets (103):
- cpa (capping protein alpha)
- Reg-2 (Rhythmically expressed gene 2)
- egg (eggless)
- CG3594 (uncharacterized protein)
- nrv2 (nervana 2)
- eIF3d1 (eukaryotic translation initiation factor 3 subunit d1)
- cib (ciboulot)
- regucalcin-RD
- CG8281 (uncharacterized protein)
- JhI-21 (Juvenile hormone Inducible-21)
- Actbeta (Activin-beta)
- anne (anne boleyn)
- CG1896 (uncharacterized protein)
- RpL7-like (Ribosomal protein L7-like)
- Ugt36A1 (UDP-glycosyltransferase family 36 member A1)
- ush (u-shaped)
- Raf (Raf oncogene)
- CG34315 (uncharacterized protein)
- Stat92E (Signal-transducer and activator of transcription protein at 92E)
- RpS3A (Ribosomal protein S3A)
- Tsen15 (tRNA splicing endonuclease subunit 15)
- Cdc6 (Cell division cycle 6)
- ncd (non-claret disjunctional)
- Grp170 (Grp170 co-chaperone)
- bs (blistered)
- ida (imaginal discs arrested)
- CG11076 (uncharacterized protein)
- CG1492 (uncharacterized protein)
- Naus (Nausicaa)
- CG33203 (uncharacterized protein)
- CG11396 (uncharacterized protein)
- EMRE (Essential MCU regulator)
- ATPsynbeta (ATP synthase, beta subunit)
- row (relative of woc)
- CG34164 (uncharacterized protein)
- Nsf2 (N-ethylmaleimide-sensitive factor 2)
- vers (versatile)
- LTV1 (LTV1 ribosome biogenesis factor)
- Cirl (Calcium-independent receptor for alpha-latrotoxin)
- CG7341 (uncharacterized protein)
- Trc8 (TRC8 ring finger protein)
- AQP (aquaporin)
- Doa (Darkener of apricot)
- kuz (kuzbanian)
- CG9663 (uncharacterized protein)
- Ogdh (Oxoglutarate dehydrogenase)
- Polr2F (RNA polymerase II, I and III subunit F)
- IleRS-m (Isoleucyl-tRNA synthetase, mitochondrial)
- ida-RA
- B4 (B4)
- Cks30A (Cyclin-dependent kinase subunit 30A)
- MCU (Mitochondrial calcium uniporter)
- Smg6 (Smg6)
- Nepl8 (Neprilysin-like 8)
- CG15213 (uncharacterized protein)
- shg (shotgun)
- Ekar (Eye-enriched kainate receptor)
- msl-3 (male-specific lethal 3)
- Ets97D (Ets at 97D)
- CG7275 (uncharacterized protein)
- CG8366 (uncharacterized protein)
- Hexim (Hexamethylene bisacetamide inducible)
- GstE14 (Glutathione S transferase E14)
- CG3662 (uncharacterized protein)
- Anp32a
- Cadps (Calcium-dependent secretion activator)
- Lcp9 (Larval cuticle protein 9)
- Dlip3 (Dorsal interacting protein 3)
- Lnpk (Lunapark)
- ca (claret)
- Sgt1 (suppressor-of-G2-allele-of-skp1)
- CG32195 (uncharacterized protein)
- CG32017 (uncharacterized protein)
- CG32195-RA
- Tbca (Tubulin binding cofactor A)
- BBS1-RA
- Ptp10D (Protein tyrosine phosphatase 10D)
- BBS1 (Bardet-Biedl syndrome 1)
- pbl (pebble)
- CG3808 (uncharacterized protein)
- Rtf1 (Rtf1)
- Nhe3 (Na[+]/H[+] hydrogen exchanger 3)
- Obp47b (Odorant-binding protein 47b)
- InR (Insulin-like receptor)
- Atox1 (Antioxidant 1 copper chaperone)
- CG3277 (uncharacterized protein)
- FLASH (FLICE-associated huge protein)
- CG4627 (uncharacterized protein)
- Orc3 (Origin recognition complex subunit 3)
- Dbp73D (Dead box protein 73D)
- rgr-RA
- Kif3C (Kinesin family member 3C)
- regucalcin (regucalcin)
- Gr63a (Gustatory receptor 63a)
- CG32409 (uncharacterized protein)
- Vml (Vitelline membrane-like)
- Npl4 (Nuclear protein localization 4)
- CG2924 (uncharacterized protein)
- CG8642 (uncharacterized protein)
- Dyrk3 (Dual-specificity tyrosine phosphorylation-regulated kinase 3)
- Rh4 (Rhodopsin 4)
- CG10600 (uncharacterized protein)
- rgr (regular)
